# Abnormal Thymus Physiology MP:0003763

Organism: Mus musculus
Source: Enrichr library MGI Mammalian Phenotype Level 4 2024
Set type: genes associated with a phenotype
Resource: http://www.informatics.jax.org/

Genes (10):
Aire Cbx4 Ccnt1 Cdkn1a Esr1 Lama2 Lig1 Lrrc8a Nfkb2 Trp53
